Organism: Homo sapiens
Source: Enrichr library Rummagene transcription factors
Set type: gene sets mined from supplementary tables of open-access papers
Resource: https://rummagene.com/

Genes (1794):
PEG10, NEK3, ZNF239, SLC39A4, WNT7B, TMBIM1, LIN28A, RGS8, GDPD2, BST2, LILRA3, DSC3, ST8SIA5, NCMAP, PLAUR, DMRTA2, CSF2, AK5, WNT16, DSG3, SLC25A53, RSPO2, ABCA13, OLFM2, RAB40B,
SSX4, KANK4, B4GALT2, PLPPR1, ITM2C, UBD, ALK, NEK2, CLDN4, ZIC2, MYH14, SRD5A1, ACTN1, LRRC43, TRIM77, DPF1, SLC13A5, SHCBP1L, GH1, ELOVL6, ARL4C, GATA4, AQP5, FERMT1, TEX30,
SEMA3C, TMEM65, PFKFB4, BIRC7, KIR3DL2, LRRC4C, RAET1L, DDIAS, MSH6, SYCP2L, EN1, CCL18, LRRC15, TAGLN3, SMCO4, CCN6, PAH, DIRAS1, PDZD7, EPHA2, SPACDR, CLCA2, KCNH2, TIGD3, FGFBP1,
CIT, PDE6G, PRDM13, SPACA3, OVOL1, RBM38, NRSN2, TRNP1, PAPLN, SCEL, NQO1, SIM2, CXCL11, CELA3A, INA, MAL, IRX4, GCNT3, MACIR, CT45A6, ALOXE3, EPHB3, PNPLA5, NXF2B, FOXRED2,
PODXL2, PITX1, PYCR1, PLA2G7, TMC5, PRSS23, ENTREP3, RHOD, RNF39, VILL, TDO2, WNT11, MAGEA11, PKP3, PLEKHD1, LRRC2, PKHD1, HCN1, KNSTRN, PADI1, DRC11, CASP5, ARL14, GPR137C, IGFL4,
FAM90A14, RAET1E, SFXN4, WNT10A, GAS2L3, ABCC12, SLC52A3, PSAT1, IL31RA, ZFAT, NSA2, AWAT2, MAGEA6, HELLS, FAM25C, ADORA1, CKMT2, SPON2, KRTAP2-2, TRIM64C, COL4A6, CYRIB, CHRNA2, SLC38A5, E2F7,
AJAP1, TP63, FHL2, KRT19, KIF18A, TSKS, SLN, MATCAP2, EIF3E, CTTN, GNG4, ZIC5, KRTDAP, MALL, RSL1D1, SLC30A3, DLX6, SHANK1, WDHD1, COL2A1, KIR2DS2, CEACAM7, MYOD1, SV2A, RAB40AL,
CCL5, SLC28A3, ESRP1, KLK1, AMTN, LIPC, PLPP4, S100A8, KCNAB2, CYP2D6, TFDP2, PPFIA1, GAL, AQP9, GSC, ALPK2, UBN2, HPSE, TRIM29, KISS1, ZFP42, OSR2, MDFI, KRTAP5-5, COL11A2,
CENPF, TARS1, MSI1, PTH2R, PDE7A, TMEM67, KRT15, KRTAP5-2, SLC44A2, STMN3, PSG3, ESYT3, OAS2, ERICH4, GJB3, H4C16, TSHR, CYP4F3, XDH, DHDH, ATAD3C, GOLIM4, CSH1, ZC2HC1A, PSG1,
UCK2, LRRC31, CFAP57, KCNN4, TRIM43, ADGRV1, PSORS1C2, TNFRSF12A, PPIF, PLAAT1, TTYH2, KLK4, TRIM69, POU6F2, NXF2, FAM90A20, NLRP7, TAP2, COL26A1, EPN3, HOXA1, PLOD1, GABBR2, FAR2, PNPLA3,
HES7, TMEM171, H4C5, RFPL2, POU3F3, CLCF1, LPCAT4, EGLN3, DIPK1A, HTR2C, FBXO43, SERINC2, KRT86, LRP12, PC, DNAH11, NMU, COL9A3, KRT81, SPC24, SAA2, PLPPR4, LIPH, PHLDA2, ANXA9,
GNGT1, RDH10, FBXO41, MYO7B, CTHRC1, LGALS2, MAGEA10, JUP, ACER3, KIR2DS3, PCSK1, TSPAN33, PRB3, IGFBP2, MYO5A, LTA, RADX, AP1M2, KIR3DL3, SLC9A4, RSAD2, EGR4, CDC25B, BAIAP2L2, LHX1,
SYT7, NOCT, HLTF, IL36R, TH, HBQ1, CCL26, NINJ2, FABP5P3, GPSM1, EPHX4, SLC26A9, C1QL4, MIS18A, MAGEA9B, CAVIN4, CLVS2, KCNK9, LRRC52, ATP1B3, ADGRF4, TRIM51G, MRTO4, SKP2, MIEN1,
MCMDC2, KCNE2, SBSN, ACVR1C, PKD1L2, CLEC4E, CXCL9, CDCA7L, PRELID3A, SLC38A3, IGF2BP3, NXPH2, MRC2, ESRRB, XK, MPP2, BCHE, ITGB8, UBE2C, SOX12, OLFM3, H2BC5, EIF3D, PTGFRN, ARHGAP4,
CBARP, FAM90A19, MYOM3, TKTL1, COL8A1, MRGPRX3, SPRR1A, UNC93A, NKAIN4, MROH6, ARHGEF19, TTLL10, MAFA, TAFA3, OPRK1, ANKRD1, COL11A1, TNNT1, PCDHGB8P, AKR1C4, CNTNAP2, FAM131C, EGFR, TRIM49D1, KIR2DL2,
RIMS2, KLC3, POU3F2, LRRIQ3, FOXD1, ASPNAT, CFAP77, MN1, LCE3B, PDGFB, RAE1, HYLS1, FAM131B, ZFP57, HRG, DOC2A, FAM90A26, BMP7, SPRR2F, MST1R, AIF1L, CT45A10, GLT8D2, FAM90A24, B4GALNT1,
OTX1, CFAP251, MYLK2, TRIM36, DERL3, IHH, FAM167A, CSTB, LCT, P3H3, TM6SF2, PDCL2, PLXNA3, RFC3, RUNX3, MT2A, PON1, H2BC26, WNT3A, SSX5, ADGRF1, DUSP9, SPRR2D, ZPR1, OCLN,
NUDCD1, PRIM2, CDC6, GBP3, EXOSC3, ALPI, BOD1, KRTAP5-7, IL20, KLK9, FAT2, LILRA2, PROK2, PYGL, IKZF3, TFAP2A, FCHO1, NEURL3, SLC12A8, SSX6P, ZNF708, VWA5B1, SLC5A6, FGF21, CBY2,
SPATA25, EYA4, ECT2, EFHC2, ADA, ANXA2P2, BMAL2, LILRA4, TMEM150B, TTLL7, ITPRID2, TCF15, PFKP, NGF, CCDC177, BUB1B-PAK6, KLK11, L3MBTL1, CGB2, PRR27, EN2, COL9A2, NKX2-3, SP8, S100A5,
SPRR4, MUCL3, BRSK2, CCDC169-SOHLH2, ZNF121, TUBA8, UNC13D, RUFY4, TRIM31, CENPL, TCHHL1, SLC22A16, DRD2, SLCO1A2, EPPK1, TMEM237, ESM1, ANXA8, PABPC1, SHOX2, ISL2, ERAS, CDCA7, INSL3, MAGED1,
TUBA4A, SLCO4C1, CDH13, CEP20, LCE1B, PABPC3, UGT8, PTP4A3, CSHL1, FAM174B, WNK1, TP73, H4C2, DSC1, ODC1, CDH4, CNIH2, TIMD4, RASGRF1, GPR143, KRTAP3-1, YEATS2, PNMA5, CDHR3, FOXL2,
SLC4A5, SMOX, DRC7, ESPN, FSTL5, IGFBP6, FAM90A17, IFT80, MYOF, AHNAK2, GLP1R, CYP2D7, OTOF, KIF4A, H4C11, FAM90A22, ULBP3, NECTIN4, SPRR2B, BCAT1, SLC9A2, HOXA10, MX1, TRIM9, CLIC3,
SHCBP1, SMPDL3B, ZNF367, SI, LHX9, SLCO3A1, TBATA, DEUP1, NCCRP1, RNF182, PSAPL1, TRIM64, ADGRG2, APBA2, PGAM4, IL22RA2, TPTE2, TENM2, DIRAS2, LFNG, ANXA8L1, DLK2, FBLL1, PLCXD1, IBSP,
RAPGEFL1, AQP12A, VEGFC, RGS9BP, ANO3, BNIP1, MAGEB4, SRCIN1, AKR1B10, FAM90A10, DSC2, UGT3A1, FAM89A, MTHFD1L, PIANP, PSG4, SORCS2, PLXNA1, EFCAB3, CT45A1, AMBP, MBOAT2, PRR11, HTR3A, CTSE,
CFAP47, VRTN, KIR2DL3, SLC30A2, TM6SF1, TCF19, ALDH3B1, H4C1, ELFN1, INF2, INAVA, MTCL2, RFPL4A, LAMA3, MET, PLAG1, NTSR1, DMRT3, GABRR2, CHRM3, TBX10, CIAO2A, CEACAM5, CGREF1, KCNK5,
OGDHL, ZNF490, PSMA8, ABCD1, PSG7, FEZF1, TMC7, MAD2L2, ZNF726, VAX1, PROM2, ARHGAP11A, H4C4, FOSL1, CABLES2, TLL1, MEIOB, KIR2DL4, HS6ST3, LYPD6B, TPX2, PPFIA2, IRX2, ARHGEF25, SLA2,
CLMP, SLC7A14, RNF217, DPP4, PLEKHS1, CCL3, ABCA12, ZYG11A, SFN, NKPD1, RUNDC3A, CD2, WDR54, SLITRK1, AQP12B, MYO10, H4C15, CHST11, S100A10, CNGB3, ADAM17, MX2, GRAMD2A, TLX2, SULT4A1,
SLPI, SSX1, CKAP2, PCDHGA1, PLCD3, TLX3, HR, FXR1, KRTAP5-10, SDR16C5, GTSF1L, NKX2-8, FAM90A27P, IFI27, IL2RA, EVPL, PLEKHG6, EPOP, IMPA2, CS, FZD10, PALM3, SLC6A15, FOXG1, FAM90A5,
NPM1, CTAG1B, LCE3C, ATAD3B, UQCRHL, LPAR3, SLC16A10, ABTB2, DLX2, H3C14, ATP11A, FREM1, BEST1, PTDSS1, MAGEB2, BOD1L2, TMEM176A, RFLNA, SSC4D, HOXD10, ITGA3, RET, S100A7P3, WASF1, IDO1,
DSE, MUC5B, F7, TPTE, GJA3, OLIG1, HTR1D, ADAMTS4, CEACAM18, SLC17A9, SUSD4, SESN3, SPRR2E, BRS3, HRK, DDIT4, SSX7, GJB6, TM4SF19, P2RX5, ZNF462, DMRT1, MAGEC2, PEX5L, ELOVL3,
TBX15, OR56A3, DAND5, TEX19, PADI3, S100A16, EPO, SLC2A6, H4C9, MUC1, GH2, SAPCD2, FAM25A, WNK3, TRIM49B, GUCA1ANB-GUCA1A, CEACAM1, HTR6, COX7B2, PLAAT3, UGT1A9, DKKL1, ATP6V1C2, PSCA, NKX2-4,
SNAPC1, MESP1, HMX2, OTOR, CDCP1, FBXO5, CHRNB4, SCML2, FZD6, S100A7A, PKN1, FAM25G, SLC6A8, KHDRBS3, GPR3, COL9A1, PGD, RPS23, GJB4, ZBBX, EMX1, CPLX2, PRH2, UBXN7, LCE1C,
POFUT1, AGR2, AMN, SRM, TIMM8A, BCAS1, GZMB, ALDH1L2, CMTM8, CAMK2N1, VSIG2, CGB8, ADH7, PROCA1, SSX8P, RLN1, SHISA9, PSMB9, TMPRSS11A, MYBL1, NPC1L1, RPUSD4, DLL3, SACK1D, DCAF8L1,
H1-2, AKR1B15, BRDT, LCTL, ABHD17C, NCS1, HPDL, GABRA2, TNNI3, FAM90A7, CELA3B, NAV3, CPA2, RFPL1, TMEFF1, PCDHGA3, TCL1B, FAM90A8, PCDH1, COA7, PRB4, FBN1, SAMD13, LILRA6, SLC2A1,
ATP2B2, SLC45A4, KRT6B, ABCC6, NRP1, DKK1, SLC1A4, CHORDC1, NCAN, MGST1, MAGEB1, CGAS, STAG3, LHB, SVOP, LMO1, PRB1, PDZK1, MAGEA4, SLC6A17, PDE3A, DCUN1D5, CALML5, MCOLN3, CFAP20DC,
S100A6, AIFM3, PTPRZ1, FBXO44, KLK6, NT5DC2, CA10, CLDN9, SLFN11, GRM4, TRIM15, B3GNT5, RTP2, SLC7A10, BRME1, ATAD3A, CELF4, DHCR24, PEDS1-UBE2V1, GPR19, ZNF90, FAM90A9, CHRNA9, KCNG3, BPIFA2,
STXBP5, GRID2IP, MUC4, FAM90A1, PRSS21, ERCC6L, UPP1, CCL28, MYH10, SIX1, LMX1B, KLK7, RIIAD1, ZIC1, KIRREL1, CCDC18, HTR2B, TMSB15A, SSX4B, CD109, SLAMF7, TTLL4, NAT1, ZNG1F, IGFL3,
BTBD16, RAPSN, FFAR4, ZNG1E, TMED3, CDSN, PCYT1B, ATP1A3, LCE1E, FAM90A23, UPK2, MSC, DUSP15, STX3, SPATA17, KIR3DS1, SCX, NLRC5, FOXN4, BTF3, OSER1, EPHA8, ACTN2, MAP4K1, SH2D1A,
CRYAA, RFPL4AL1, H4C13, RPL10A, CGB7, CSH2, KYNU, TTC39A, CXADR, CDX1, HENMT1, CARMIL3, LAD1, FOXA1, SCPEP1, CCL3L3, RAB40A, CORO2A, INHBE, SPSB4, RUBCNL, SSX2B, IMPDH1, HLA-DOB, CDC25C,
CALHM6, CA1, HEPH, NUTM1, SPAG16, IL2RG, DGAT2, TMEM184A, MAGEA8, LRRC8E, TYRO3, BARX1, NPBWR1, SLC22A1, KISS1R, ZP3, CREG2, ALOX12B, SPHK1, XKR9, KIR3DP1, SACK1A, CLCN5, GBP1, PHEX,
KSR2, ASPH, RNF168, FGL1, PGAM1, LHX2, QPCT, H4C12, NOC2L, NDC1, SZT2, SIX4, RSPO4, GREM1, H2BC13, CILP2, TNS4, KRT6C, CSMD3, ZMYND10, GREB1L, KRTAP2-1, SH2D5, WDR72, CLEC2L,
CGB3, PEAR1, RAB42, KIR2DS1, PAK6, HOXD13, TWIST2, GSTA3, SDC1, ANKLE1, ANKRD2, MMP16, SYT1, SPRR2G, FAM90A16, FAM90A15, MUC20, RXFP4, LRRC17, CRYBG2, KRT17, FAM90A2P, MYRF, HPS3, STPG3,
CGB1, SYT14, CDC20B, HUNK, ALPP, JPH3, UGT1A10, ACSF2, RASD2, S100A9, IRS1, KIAA0319, FBXW10, FANCE, KRT14, GPR149, TAF9, EPS8L1, DHCR7, LBX2, TRPM8, LAPTM4B, ZNF488, CKAP4, SPDL1,
IQGAP3, DCAF8L2, GLTPD2, RPRM, TRIM46, SCGN, CHMP1B, PLA2G2F, FA2H, LDHC, IFI27L2, IFNG, PEDS1, PDHX, AGPAT4, H2AC8, RAB38, FMR1NB, MDH1, PCSK1N, MXRA8, C1QTNF12, ZBP1, ANXA2, CCDC169,
CXCR6, NAT2, TTBK1, CSPG5, POPDC3, FOXB1, SPINK6, LRATD2, KIR2DL5A, LRP2, YBX2, SLURP1, DKK3, CGB5, GAP43, GINS3, GP2, PTK6, VAX2, FAM216B, INHBA, KCNS1, SYT12, MSANTD3-TMEFF1, ZSCAN10,
MELTF, CXCL5, CPA4, ANLN, FCGBP, TMEM135, GPR39, EGF, FXYD3, RPS12, IL12RB2, LCK, WDR87, CRABP2, MAPK12, HDAC2, ZNG1C, PRH1, NR6A1, TSPAN1, RNF24, ZNF880, CT45A7, ALPG, KREMEN2,
SLFN13, MAGEB16, TMEM38A, TM4SF5, RANBP17, CYP4F11, GABRA3, PAQR5, SP9, SMC1B, ANKRD34B, COPZ2, LCE3E, TLR9, GBP2, ALG11, KHDC1L, RHBDL2, ABCC2, ITGA6, SLC39A5, ACTL6B, GLI1, KLHL5, MYO3B,
CXCL14, DDC, KRT6A, KCP, TRIM64B, RGS22, SLC16A1, PI15, TMEM63C, KIR2DP1, EREG, CDH18, TNNC2, NT5E, TMEM145, F2RL1, TRIM49, CCBE1, RIBC2, GSTA5, UQCRH, SPOCK2, DNAH14, PRELID2, GPR88,
MAP7D2, HAS1, KLRG2, IGF2BP1, FHAD1, TRIM54, TNNT2, KDM5D, H2AC4, MAGEA9, AGO3, FZD9, CT45A5, NETO2, CDKN2B, LCE3A, NLRP4, GRIK2, PTPRO, SHISA3, EPSTI1, IFI44, CALCA, TNR, KLK10,
A1CF, BMP4, IL33R, ZIC4, SLAMF8, SDCBP2, PPP2R2C, BICC1, CHD7, KRTAP2-3, IFI27L1, CCDC3, GPRC5A, FOXL1, KRT27, BATF2, SERPINA6, FAM217B, GRIA2, EEF2, HSPA12A, GPR87, IGSF9, AGTRAP, KCNK1,
FABP5, GJB5, DLGAP3, TRIM62, BOLL, ZNF732, GALNT14, CEP97, SACK1B, DNAH3, CLDN19, RTL1, RHOF, SEMA6D, SLC6A14, PTPN22, LEMD1, PSMG1, CT45A3, APLP1, KIR2DS4, AGO2, ACKR3, ZNG1B, MAST1,
IL22RA1, NPW, SLC29A4, PLBD1, GABRG2, ULBP1, GPRC5D, SMPD3, MMP3, FAM90A18, CHAT, PODNL1, KRT78, C1QTNF3, WDR38, GABRG3, TNFRSF11A, MORN3, B3GNT3, HELZ2, PARVB, CIBAR1, SYT8, KRT75, CEACAM6,
ITPKA, LAMP5, ENO1, PARP14, NLRP2, H2AC12, GOLT1A, PRSS8, ANKRD33, LPO, ARL9, SOHLH2, SPTA1, NUP93, PRRX2, IRF6, CT45A9, PITX3, PLAGL2, SLC44A5, FOLR2, GSTA2, MRPL3, TMEM40, CTSV,
SLC6A11, POU3F1, CLGN, MT1X, FLVCR2, NHLH1, SPRR1B, TMEM161B, PKIA, DIAPH3, GPR158, KPNA2, SFTA2, HOXD11, ADAMTS15, ME1, VWF, ODF2L, LRRC14B, PNPLA1, SSX2, H3C15, CACNG4, FMN2, EFNB2,
MMP28, FBXO2, UPK3A, LAMB3, CD7, FSCN1, ST8SIA2, ROS1, MAGEA3, PHGDH, CXXC5, TRIM17, PRMT3, EIF2AK2, ITGB4, WNT3, MLLT11, DNAI1, SSX9P, KRT9, MPZL2, MDGA2, CABYR, KIR2DS5, MKRN3,
RPL3, HRH1, CACNG3, VTCN1, RAX, CAPSL, TMPRSS4, HCAR1, IGF2BP2, LHFPL3, SLC1A5, TBX4, CLDN16, SLC47A2, TDRD5, SSX2IP, STK31, LANCL3, ELF5, KCNQ3, UGT1A8, RLN2, ILDR2, CHRNA5, DPYSL5,
KRTAP2-4, FCGR3A, KIF3C, TMPRSS3, SFMBT1, CTAG1A, E2F8, SLC47A1, ULBP2, SEC14L4, ZNF648, GCLM, ATP4A, LILRB1, UCHL1, H4C6, SLC7A11, FGF19, ARSJ, STYK1, LGALS3, PHACTR3, ZNF718, COMP, GCM1,
ABHD16B, ASPRV1, KIAA1549L, H2BC11, MMP13, H4C14, LIF, SLC7A5, FAM90A12, ZNF595, FAM90A13, MAP6D1, GUCA1A, MTTP, MME, SPRR2A, NKD1, AREG, EPB41, CCL8, CD38, PARPBP, KCNS3, MAPK15, AKR1C3,
RPL39L, PRSS33, RAB4A, FOXJ1, TANC2, TMEM54, PRMT8, TRIM43B, MCTP1, PIPOX, SUCNR1, SLC17A4, TFR2, SOCS1, CD24, PSG8, SLC12A1, DNAJC6, CARD9, CCL25, TBC1D24, RBP4, CWH43, RND2, GCGR,
LCE3D, DACT1, OAS1, IGFL2, AKR1C1, KIR3DL1, S100A7, PLK1, PIGX, LILRB2, LCN15, IRX5, CD80, SOX15, LILRA1, GDF1, PANX2, CEMIP, SPDEF, GGH, ERN2, PCDHGB1, CCL3L1, CTCFL, ZNF117,
GALE, TRIM49C, GRM5, SLC12A5, LRR1, SALL4, MRGPRX2, MED12L, FGB, SCN1A, ELFN2, LRRN1, SLC35D3, SH3RF2, N4BP3, PSME4, FCGR1BP, GOLGA7B, SPAG17, GABRR1, PLA2G2D, KPNA7, RAB27B, SERPINE2, TMEM196,
CHI3L1, HEPACAM2, SALL1, PCNX3, ZFHX4, DGKG, KLF14, RCAN3, CDX2, FLRT2, PLA2G10, SCG2, SLC7A8, VPREB3, CYP4F12, ATP2B3, TTC7B, CD70, CDKN2A, CARD10, CTTNBP2, GABRQ, SLIT1, GPR84, DSPP,
PPT1, CT45A2, KIR2DL5B, PRAP1, PKP1, TRIM51, PLAC1, CXCL17, PCDHGA5, MAB21L4, SLC1A6, JAK3, CARD14, CTSL, TEX15, CDH10, P2RY6, HEPHL1, XIRP1, CCDC15, HECW1, CT45A8, FNDC1, RHEBL1, MYBPHL,
SCNN1A, TCHH, STRA8, MYB, PGBD5, GZMH, NKX2-5, GTSF1, CDH7, BARD1, GSTA1, PRR15, MYMK, SALL2, SPAG1, LY6E, IL1RN, PNOC, VDAC1, KRT16, LRRC56, VASH2, TBC1D31, SERPINA10, KIR2DL1,
NUP155, F2, HBE1, PDZK1P1, GLDC, SCN8A, S100A14, LRFN4, MAT1A, CYP24A1, TOPBP1, MAL2, KLF5, ADD2, PRB2, JPH1, RNF186, CXCL6, B3GNT7, TIGD5, ZNF716, CLEC4D, CRYGN, PLEC, CDK5R2,
CD3D, NKAIN2, PRSS22, TMEM92, SLC6A2, ISM2, CHODL, FOXQ1, ALDH3A1, DMC1, SLC30A8, EYA1, COTL1, CNR1, MINAR1, PLCH1, SIM1, EPHB2, FBXW10B, MAGEL2, PFN2, GALNT5, ARMC8, SYCP2, SMC2,
DLX3, UGT1A1, NGEF, SYT5, NDRG4, SLC38A1, EIF5A2, ABHD8, MSX2, CDK6, PLEK2, H4C8, GABRA1, HORMAD1, FOLR3, GUCY2C, QPRT, MSLN, ZBTB8B, SPAG6, CAV2, ODAD1, FTCD, CYP17A1, CFAP45,
KHDC1, TMEM270, AKR1C2, GNB3, CLDN6, KIF7, SST, NPTX2, WFDC12, HK3, KIF4B, MMP10, ACP7, COL17A1, GPC6, SLC15A1, SAA1, STAT1, RSL24D1, RD3, CRISP2, S100A1, PRKAG3, CXCL10, TRIM49D2,
TSPAN18, MS4A8, CAMKV, EDNRA, ABCC1, RYR1, TMEM266, RIPPLY3, CCNA1, MEGF11, TMEM52, ZNF728, LAMA5, CCKBR, KCNT1, KRT7, PSG6, GJA1, PTGER1, FCGR3B, RAET1G, KIRREL2, PPP1R3D, SERPINB5, AKNAD1,
CALCR, SIX3, ART3, UGT1A7, UPK1A, CAPN8, DBNDD1, MYT1, ACBD7, SLC4A3, EPDR1, SPOCK1, SFT2D2, ALX1, FITM2, CEACAM21, H3C13, WT1, RNF157, SSX3, ADGRG1, GRHL2, IL38, TMEM41A, GCG,
UGT1A6, ZNG1A, GSDMC, PDX1, PDIA2, NOTUM, CBS, SEMA3A, CASP4, DAPK2, KCNK12, ICOSLG, POU4F1, H4C3, LIN28B, FCGR1A, SNTN, UGT3A2, SYT13, PBX3, ICAM1, RFPL3, RPS4X, MZT1, DPYD,
FGFR3, KCNG1, PRSS50, CYP4F2, CYP26B1, COX6B2, DAGLA, MCM8, ANO1, VGLL1, LILRB5, FADS3, STX1A, MMP2, TM4SF20, GLI2, HEY1, POU2AF2, PSG9

Gene set: PMC5352183-oncotarget-08-624-s009.xlsx-Table S20-1 Indicates That The Gene Is Both A TP53-MW And A TP53-MSN Gene In The Correponding Cancer And 0 Indicates Not TP53
Study: PMC5352183
